Organism: Caenorhabditis elegans
Source: WormEnrichr library Coexpression Predicted GO Molecular Function 2018
Set type: genes predicted for the term from their co-expression with genes already linked to it

Genes (99):
- acl-3 (Tafazzin family protein)
- agt-1 (Methylated-DNA--protein-cysteine methyltransferase)
- ari-1.4 (Ariadne domain-containing protein;RBR-type E3 ubiquitin transferase)
- athp-2 (Bromodomain adjacent to zinc finger domain protein 1A)
- atx-3 (Ataxin-3 homolog)
- B0336.13 (Transcription initiation factor IIA small chain homolog)
- C01G10.7 (Citramalyl-CoA lyase, mitochondrial)
- C17G10.1 (uS12 prolyl 3-hydroxylase)
- cas-2 (C-CAP/cofactor C-like domain-containing protein)
- cec-10 (Chromo domain-containing protein)
- cep-1 (Transcription factor cep-1)
- chl-1 (ATP-dependent DNA helicase chl-1)
- clk-2 (Telomere length regulation protein clk-2)
- com-1 (DNA endonuclease activator Ctp1 C-terminal domain-containing protein)
- csn-5 (COP9 signalosome complex subunit 5)
- cyn-9 (Peptidyl-prolyl cis-trans isomerase 9)
- ddx-35 (putative ATP-dependent RNA helicase DHX35 homolog)
- dna-2 (DNA replication ATP-dependent helicase/nuclease DNA2)
- dxbp-1 (DNA/RNA-binding protein Kin17 WH-like domain-containing protein)
- egg-4 (Inactive protein-tyrosine phosphatase egg-4)
- ego-1 (RNA-directed RNA polymerase)
- exo-1 (Exonuclease 1)
- exo-3 (DNA-(apurinic or apyrimidinic site) endonuclease;exodeoxyribonuclease III)
- F35H10.5 (Centromere protein X)
- F52C6.3 (Ubiquitin-like domain-containing protein)
- F55A11.4 (EF-hand domain-containing protein)
- fbf-1 (Fem-3 mRNA-binding factor 1)
- fbf-2 (Fem-3 mRNA-binding factor 2)
- gla-3 (C3H1-type domain-containing protein)
- gld-3 (Defective in germ line development protein 3)
- glp-1 (glp-1/Notch intracellular domain)
- gly-14 (Alpha-1,3-mannosyl-glycoprotein 2-beta-N-acetylglucosaminyltransferase)
- gtf-2H4 (General transcription factor IIH subunit 4)
- hda-10 (Histone deacetylase domain-containing protein)
- him-3 (HORMA domain-containing protein)
- him-6 (RecQ-like DNA helicase blm-1)
- hmg-12 (High mobility group protein hmg-12)
- hop-1 (Presenilin hop-1)
- hpr-17 (uncharacterized protein)
- ife-5 (Eukaryotic translation initiation factor 4E-5)
- inx-22 (Innexin)
- ipla-3 (Phospholipase A(2);phospholipase A2)
- K07E8.7 (Pseudouridine synthase)
- K12D12.5 (RNase H domain-containing protein)
- kca-1 (Kinesin Cargo Adaptor)
- klp-19 (Kinesin-like protein klp-19)
- mes-4 (Histone-lysine N-methyltransferase mes-4)
- met-2 (Histone-lysine N-methyltransferase met-2)
- mre-11 (Double-strand break repair protein mre-11)
- msh-2 (DNA mismatch repair proteins mutS family domain-containing protein)
- msh-5 (MutS protein homolog 5)
- msh-6 (DNA mismatch repair protein)
- mtm-9 (Myotubularin-related protein 9)
- mut-7 (Exonuclease mut-7)
- nmy-2 (Myosin-11)
- npp-10 (Nuclear pore complex protein Nup98)
- npp-16 (Nuclear pore complex protein npp-16)
- nse-1 (Phorbol-ester/DAG-type domain-containing protein)
- ooc-3 (Chloride channel CLIC-like protein 1)
- orc-1 (Origin recognition complex subunit 1)
- pgap-1 (GPI inositol-deacylase)
- polh-1 (DNA polymerase eta)
- polq-1 (DNA polymerase theta)
- popl-4 (Ribonuclease P protein subunit p29)
- psf-2 (putative DNA replication complex GINS protein PSF2)
- puf-6 (Pumilio domain-containing protein 6)
- R02D3.8 (Exonuclease domain-containing protein)
- rad-51 (DNA repair protein RAD51 homolog)
- rcor-1 (REST corepressor rcor-1)
- rde-4 (DRBM domain-containing protein)
- rec-8 (Meiotic recombination protein rec-8)
- rga-3 (Rho-GAP domain-containing protein)
- rnf-113 (putative E3 ubiquitin-protein ligase rnf113)
- rnp-8 (RRM domain-containing protein)
- rpoa-2 (DNA-directed RNA polymerase I subunit RPA2 homolog)
- rsp-5 (putative splicing factor, arginine/serine-rich 5)
- rtel-1 (Regulator of telomere elongation helicase 1 homolog)
- sep-1 (Separin homolog sep-1)
- smgl-2 (ATP-dependent RNA helicase DHX34)
- snpc-1.2 (SNAPc (Small Nuclear RNA Activating Complex) homolog)
- sra-14 (G protein-coupled receptor)
- such-1 (Suppressor of spindle checkpoint defect 1)
- sucl-2 (Succinate--CoA ligase)
- T09F3.5 (RNase H type-1 domain-containing protein)
- taf-11.3 (Transcription initiation factor TFIID subunit 11)
- taf-6.1 (TAF (TBP-associated transcription factor) family;TAF6 C-terminal HEAT repeat domain-containing protein;Transcription initiation factor TFIID subunit 6)
- tbp-1 (TATA-box-binding protein)
- tdpt-1 (5'-tyrosyl-DNA phosphodiesterase)
- wago-1 (Argonaute protein wago-1)
- wdr-4 (tRNA (guanine-N(7)-)-methyltransferase non-catalytic subunit)
- wee-1.3 (Membrane-associated tyrosine- and threonine-specific cdc2-inhibitory kinase wee-1.3)
- wrn-1 (ATP-dependent helicase wrn-1)
- xpb-1 (General transcription and DNA repair factor IIH helicase/translocase subunit XPB)
- xpf-1 (DNA repair endonuclease XPF)
- Y48B6A.13 (Diphosphomevalonate decarboxylase)
- Y48E1C.2 (carnosine N-methyltransferase)
- Y49F6B.9 (RBR-type E3 ubiquitin transferase)
- ythc-2 (putative ATP-dependent RNA helicase spindle-E)
- zipt-7.1 (Zinc transporter zipt-7.1)

Gene set: exoribonuclease activity, producing 5'-phosphomonoesters (GO:0016896)
